Disease: chondrodysplasia with platyspondyly, distinctive brachydactyly, hydrocephaly, and microphthalmia
Species: Rattus norvegicus
Database: Alliance of Genome Resources disease annotations
Description: A syndrome characterized by chondrodysplasia associated with other features including intrauterine growth retardation, hydrocephaly, macrocephaly, frontal bossing, microphthalmia, small low-set ears, and short flat nose that has material basis in heterozygous mutation in the HDAC6 gene on chromosome Xp11.23.
Identifier: DOID:0112106
Synonyms: X-linked dominant chondrodysplasia, Chassaing-Lacombe type; X-linked dominant chondrodysplasia-hydrocephaly-microphthalmia syndrome
Parent terms: is a brachydactyly; is a X-linked chondrodysplasia punctata 2; is a microphthalmia; is a hydrocephalus
Evidence codes: IEA electronic annotation

Associated genes (1):
- Hdac6 (histone deacetylase 6): implicated via orthology, IEA based on HDAC6 (Hsa)
